# Heart rate

Organism: Homo sapiens
Source: Harmonizome dataset GWAS Catalog SNP-Phenotype Associations
Set type: phenotype
Association: gene-phenotype associations by manual GWAS curation
Measurement: genetic association by data aggregation from genome-wide association and other genetic association studies

The number of times the HEART VENTRICLES contract per unit of time, usually per minute. (Experimental Factor Ontology, EFO_0004326)

Genes (21):
- MYH6 (myosin heavy chain 6)
- KIAA1755 (KIAA1755)
- CCDC141 (coiled-coil domain containing 141)
- CD46 (CD46 molecule)
- SYT10 (synaptotagmin 10)
- FADS1 (fatty acid desaturase 1)
- NKX2-5 (NK2 homeobox 5)
- GNG11 (G protein subunit gamma 11)
- FNDC3B (fibronectin type III domain containing 3B)
- CPNE8 (copine 8)
- TFPI (tissue factor pathway inhibitor)
- RBFOX1 (RNA binding fox-1 homolog 1)
- PDE11A (phosphodiesterase 11A)
- LOC101928005
- PPP1CC (protein phosphatase 1 catalytic subunit gamma)
- CPNE5 (copine 5)
- ACTN4 (actinin alpha 4)
- DCP1A (decapping mRNA 1A)
- SERPINI1 (serpin family I member 1)
- TMEM132D (transmembrane protein 132D)
- DAB2IP (DAB2 interacting protein)

Link: https://www.ebi.ac.uk/gwas/search?query=Heart rate
